Disease: Hypoglycemia
Species: Homo sapiens
Database: Comparative Toxicogenomics Database
Identifier: MESH:D007003

Therapeutic target genes (1):
- AHR (aryl hydrocarbon receptor): PMID 34848246

Marker or mechanism genes (11):
- CACNA1C (calcium voltage-gated channel subunit alpha1 C): PMID 15454078
- GSR (glutathione-disulfide reductase): PMID 20620209
- HNF1A (HNF1 homeobox A): PMID 15787664
- IGF2 (insulin like growth factor 2): PMID 3185662
- IL1B (interleukin 1 beta): PMID 1884014
- INS (insulin): PMID 1324617, 1646414, 1890151, 20620209, 22940631
- INS1: PMID 18545258, 222008, 3084764, 6797439
- PPARA (peroxisome proliferator activated receptor alpha): PMID 16777972
- SERPINA1 (serpin family A member 1): PMID 17659342
- SOD2 (superoxide dismutase 2): PMID 20620209
- TNF (tumor necrosis factor): PMID 8774068
